spot adherens junction
Drosophila melanogaster, Gene Ontology annotations

A small cell-cell adherens junction assembled during the cellularization stage of insect embyrogenesis; spot adherens junctions later fuse to form the zonula adherens.

Identifier: GO:0005914
Synonyms: punctum adherens
Parent terms: is a adherens junction
Aspect: cellular component
Evidence codes: IDA direct assay

Genes annotated directly (3):
- baz (bazooka): located in, IDA PMID:15479740
- Girdin (girdin): located in, IDA PMID:25968313
- shg (shotgun): located in, IDA PMID:15479740
